Organism: Sus scrofa
Source: Gene Ontology annotations
Aspect: cellular component
Evidence codes: IEA electronic annotation

Genes annotated directly (2):
- MCM8 (minichromosome maintenance 8 homologous recombination repair factor): part of, IEA
- MCM9 (minichromosome maintenance 9 homologous recombination repair factor): part of, IEA

GO term: MCM8-MCM9 complex
A hexameric protein complex composed of MCM8 and MCM9 and involved in homologous recombination repair following DNA interstrand cross-links.
Identifier: GO:0097362
Parent terms: is a MCM complex
